Organism: Homo sapiens
Source: miEAA, NPInter mature

microRNAs (41):
hsa-miR-124-3p, hsa-miR-1253, hsa-miR-1275, hsa-miR-1276, hsa-miR-129-2-3p, hsa-miR-130a-3p, hsa-miR-136-3p, hsa-miR-181a-3p, hsa-miR-181b-5p, hsa-miR-181c-3p, hsa-miR-181d-5p, hsa-miR-193a-3p, hsa-miR-193b-3p, hsa-miR-19a-3p, hsa-miR-19b-1-5p, hsa-miR-19b-2-5p, hsa-miR-204-5p, hsa-miR-20a-3p, hsa-miR-211-5p, hsa-miR-218-1-3p, hsa-miR-22-3p, hsa-miR-23a-3p, hsa-miR-23b-3p, hsa-miR-3121-3p, hsa-miR-3169,
hsa-miR-3190-5p, hsa-miR-330-3p, hsa-miR-371a-3p, hsa-miR-382-3p, hsa-miR-4262, hsa-miR-4287, hsa-miR-4311, hsa-miR-506-3p, hsa-miR-512-3p, hsa-miR-543, hsa-miR-556-3p, hsa-miR-588, hsa-miR-603, hsa-miR-9-3p, hsa-miR-942-5p, hsa-miR-944

microRNA set: ENDOD1
